microRNA set: GO0030215 semaphorin receptor binding
Species: Mus musculus
Database: miEAA, miRWalk GO mature

microRNAs (9):
mmu-miR-30e-5p, mmu-miR-301b-3p, mmu-miR-17-5p, mmu-miR-34b-5p, mmu-miR-15a-5p, mmu-miR-181a-5p, mmu-miR-136-5p, mmu-miR-26a-5p, mmu-miR-9-5p
